Organism: Danio rerio
Source: ZFIN single-gene phenotypes, by affected structure or process
Aspect: biological process

Genes whose perturbation gives this phenotype (1):
- numa1 (nuclear mitotic apparatus protein 1): (process quality) WT + MO1-numa1 ZDB-PUB-101122-5; (process quality) WT + MO2-numa1 ZDB-PUB-101122-5

Further genes annotated to more specific terms (11):
rack1 wtip diaph2 prickle1a vangl2 scrib odad3 antxr2a ift88 dctn2 rhoab

Phenotype: establishment of spindle orientation
Any process that set the alignment of spindle relative to other cellular structures.
Identifier: GO:0051294
Synonyms: orienting of spindle; spindle orientation
Parent terms: is a establishment of spindle localization; part of establishment of cell polarity
Child terms with annotated genes: establishment of mitotic spindle orientation (11)
